microRNA set: GO0033563 dorsal ventral axon guidance
Species: Mus musculus
Database: miEAA, miRWalk GO mature

microRNAs (1):
- mmu-miR-15a-5p
